Organism: Drosophila melanogaster
Source: TFLink, small- and large-scale evidence

Targets (59):
- CG14929-RA
- CG31279-RB
- CG10602 (uncharacterized protein)
- Sxl (Sex lethal)
- Tpi (Triose phosphate isomerase)
- Eh (Eclosion hormone)
- ro (rough)
- Tlk (Tousled-like kinase)
- Rala (Ras-like protein A)
- RpS15Aa (Ribosomal protein S15Aa)
- Ugt316A1 (UDP-glycosyltransferase family 316 member A1)
- CG33047
- CG8861 (uncharacterized protein)
- Act5C (Actin 5C)
- CG3726 (uncharacterized protein)
- T48 (Transcript 48)
- TER94 (Transitional endoplasmic reticulum 94)
- mamo-RC
- CG32194
- CG11714 (uncharacterized protein)
- tlk-RC
- Eglp4 (Entomoglyceroporin 4)
- Atox1 (Antioxidant 1 copper chaperone)
- CG5149 (uncharacterized protein)
- ush (u-shaped)
- CheB93b-RA
- Mpcp2 (Mitochondrial phosphate carrier protein 2)
- Sfxn2 (Sideroflexin 2)
- toc-RF
- Shmt (Serine hydroxymethyl transferase)
- CG31279 (uncharacterized protein)
- CG32782-RC
- CG34346-RD
- nemy (no extended memory)
- Dlg5 (Discs large 5)
- TfIIFbeta (Transcription factor TFIIFbeta)
- Ptp99A (Protein tyrosine phosphatase 99A)
- gudu (gudu)
- Fuca (alpha-L-fucosidase)
- Sin3A (Sin3A)
- CG11071-RA
- dco (discs overgrown)
- trx (trithorax)
- dod (dodo)
- PGRP-LB (Peptidoglycan recognition protein LB)
- mamo (maternal gene required for meiosis)
- InR (Insulin-like receptor)
- CG7120 (uncharacterized protein)
- CG13087-RA
- toc (toucan)
- CG3009 (uncharacterized protein)
- mRpL13 (mitochondrial ribosomal protein L13)
- CG4970 (uncharacterized protein)
- CG8774 (uncharacterized protein)
- CheB93b (Chemosensory protein B 93b)
- RabGGTa (Rab geranylgeranyltransferase subunit alpha)
- Amph (Amphiphysin)
- CG15747 (uncharacterized protein)
- Mur11Da (Mucin related 11Da)

Transcription factor: brm (brahma)
